# TC-2216

Organism: Homo sapiens
Source: Probes & Drugs

Targets (9):
- CHRNA7 (cholinergic receptor nicotinic alpha 7 subunit): cellular pActivity 5.16
- CHRNG (cholinergic receptor nicotinic gamma subunit): cellular pActivity 5.24
- CHRNA3 (cholinergic receptor nicotinic alpha 3 subunit): cellular pActivity 5.09
- CHRNB2 (cholinergic receptor nicotinic beta 2 subunit): antagonist; biochemical pActivity 7.48; cellular pActivity 7.64; drug target
- CHRNB4 (cholinergic receptor nicotinic beta 4 subunit): cellular pActivity 5.09
- CHRNA4 (cholinergic receptor nicotinic alpha 4 subunit): antagonist; biochemical pActivity 7.48; cellular pActivity 7.64; drug target
- CHRND (cholinergic receptor nicotinic delta subunit): cellular pActivity 5.24
- CHRNA1 (cholinergic receptor nicotinic alpha 1 subunit): cellular pActivity 5.24
- CHRNB1 (cholinergic receptor nicotinic beta 1 subunit): cellular pActivity 5.24
